# UUUGCAA

Organism: Sus scrofa
Source: miEAA, miRBase Seed family mature

microRNAs (1):
- ssc-miR-450b-5p
